Disease: Carotid Circulation Transient Ischemic Attack
Species: Homo sapiens
Database: DisGeNET, curated associations
UMLS: C0751019
Class: Disease or Syndrome

Associated genes (10):
- ADORA1 (adenosine A1 receptor): score 0.30; CTD; 1 papers
- BAD (BCL2 associated agonist of cell death): score 0.30; CTD; 1 papers
- C3 (complement C3): score 0.30; CTD; 1 papers
- CASP9 (caspase 9): score 0.30; CTD; 1 papers
- ILK (integrin linked kinase): score 0.30; CTD; 1 papers
- SOD1 (superoxide dismutase 1): score 0.30; CTD; 4 papers
- SOD2 (superoxide dismutase 2): score 0.30; CTD; 1 papers
- HTRA2 (HtrA serine peptidase 2): score 0.30; CTD; 1 papers
- CYCS (cytochrome c, somatic): score 0.30; CTD; 1 papers
- NDRG2 (NDRG family member 2): score 0.30; CTD; 1 papers
